Xylanibacter ruminicola 23: curated Gene Ontology annotations
Source: UniProt-GOA
Evidence codes: EXP inferred from experiment

acetylxylan esterase activity (molecular function, GO:0046555)
- axeA1 (Acetylxylan esterase): enables, EXP PMID:21742923

alpha-L-arabinofuranosidase activity (molecular function, GO:0046556)
- xyl3A (Xylan 1,4-beta-xylosidase): enables, EXP PMID:19304844

endo-1,4-beta-xylanase activity (molecular function, GO:0031176)
- xyn10D-fae1A (Endo-1,4-beta-xylanase/feruloyl esterase): enables, EXP PMID:21742923; enables, EXP PMID:19304844

feruloyl esterase activity (molecular function, GO:0030600)
- xyn10D-fae1A: enables, EXP PMID:21742923; enables, EXP PMID:19304844
- axe1-6A (Carbohydrate acetyl esterase/feruloyl esterase): enables, EXP PMID:21742923

xylan 1,4-beta-xylosidase activity (molecular function, GO:0009044)
- xyl3A: enables, EXP PMID:19304844
